DisGeNET Gene-Disease Associations
Organism: Homo sapiens
Source: Harmonizome
Gene-disease associations sourced from curated repositories, GWAS catalogues, animal models and the scientific literature

## Adenylosuccinate Lyase Deficiency
Adenylosuccinate lyase deficiency, also called adenylosuccinase deficiency, is an autosomal recessive inherited disorder of purine metabolism. Clinical signs are non-specific and include psychomotor retardation, epileptic seizures, and behavioral disorders similar to autism. All of these may be associated with growth retardation and amyotrophy. (Orphanet Rare Disease Ontology, Orphanet_46)
Genes: ADSL, ATIC

## Dermatosis Papulosa Nigra
OMIM mapping confirmed by DO. [SN]. (Human Disease Ontology, DOID_4400)
Genes: FGFR3, PIK3CA

## Multiple Synostoses Syndrome
Genes: DMP1, FGF9, GDF5, GDF6, MPV17, NOG

## Flu Symptoms
Genes: POMC, WDHD1

## Valvular Cardiomyopathy
Genes: NT5E

## Urticaria Due To Cold
Genes: NLRP12, PLCG2, SERPINA3, TRPM8

## Acanthosis Palmaris
Genes: CDK2, CDKN2A, ERBB3, SRC

## Chorioallantoic Placenta
Genes: PGR

## Toenail Dystrophy, Isolated
Genes: COL7A1

## Intracardiac Mass
Genes: FLT4, PKD2L1

## Aeromonas Caviae Infection
Genes: TRIM33

## Thumb In Palm Deformity
Genes: CHST14, ENOPH1, L1CAM

## Choroidal Sclerosis
OMIM mapping confirmed by DO. [SN]. (Human Disease Ontology, DOID_980)
Genes: GUCY2D

## Deformity Of Toe
Genes: PIP

## Acquired Cystic Disease Associated Renal Cell Carcinoma
Genes: HILPDA, XRCC1

## Serous Labyrinthitis
A labyrinthitits in which bacterial toxins invade the inner ear. It is the most common complication of acute or chronic middle ear infections. (Human Disease Ontology, DOID_1467)
Genes: ALB

## Gastric Choriocarcinoma
Genes: PTEN

## Factor Ii Deficiency
Genes: F2

## Biotin Deficiency Disease
Genes: AKT1, BTD, HLCS, SLC5A6

## Oculomaxillofacial Dysostosis
Genes: SPECC1L

## 46, Xy Disorders Of Sex Development
Genes: LHCGR

## Common Atrioventricular Canal
Genes: GJA1, TBX1, ZIC3

## Dysplasia Of Colon
Genes: CTLA4, MLH1, MMP10, MSH2, MYD88

## Nerve Entrapment
Genes: COX8A, EPO, PRB1

## Fungal Pneumonia
Genes: CBLB, IFNG, IL17A, MBL2

## Osteodysplastic Primordial Dwarfism
Genes: PCNT

## Hyperpigmentation
excess of pigment in any or all tissues or a part of a tissue (Mammalian Phenotype Ontology, MP_0001188)
Genes: ADIPOQ, KIT, KITLG

## Infection Caused By Lassa Virus
Genes: HLA-C, IFNB1, LAMP1, TMBIM4

## Early T Acute Lymphoblastic Leukemia
Genes: CD34, GATA3, ITGAM, LMO2, LYL1, ZEB2

## Leukemoid Reaction
Genes: BRAF, CSF3, JAK3

